histone mRNA stem-loop binding complex
Macaca mulatta, Gene Ontology annotations

A protein-containing complex composed of a stem-loop binding protein (in most species SLBP) and its interacting partner (SLIP1 or MIF4GD in most species) that binds to the histone mRNA (hmRNA) 3-prime-stem-loop structure. Facilitates hmRNA translation initiation and may also be involved in its processing and nuclear export.

Identifier: GO:0062073
Parent terms: is a protein-containing complex; part of cytoplasm
Aspect: cellular component
Evidence codes: IEA electronic annotation

Genes annotated directly (2):
- MIF4GD (MIF4G domain containing): part of, IEA
- SLBP (stem-loop histone mRNA binding protein): part of, IEA
